ZNF530 (zinc finger protein 530)
Homo sapiens, ChEA3, GTEx co-expression library

Content: the 300 genes whose expression follows the factor's most closely across GTEx samples

Co-expressed genes (300):
ZIK1, ZNF134, ZNF416, ZNF256, ZNF155, ZNF45, ZBTB24, MTBP, TRMT61B, EXOSC2, PARG, ZNF77, OBI1, PAXIP1, PMS2, EXO5, ZNF773, RPUSD2, ZNF749, LINC00562, MRM2, GEMIN2, ZCCHC4, DNAJC9, PALB2,
ATAD5, NOL11, ZNF619, NIF3L1, ZNF304, ZNF283, ZNF383, GLMN, KBTBD4, ZNF549, ABRAXAS2, USP45, MED6, GPATCH1, ZNF17, CDC23, ANAPC1, ZBTB6, MCM3AP-AS1, RBL1, ZNF550, TEFM, GPATCH8, ZNF224, ZNF180,
SUV39H1, PRIM1, SART3, CCDC32, TGS1, ZNF772, OSGEPL1, POLR2B, LNPEP, DSCC1, ZSWIM1, MRS2, VN1R1, RPP30, ZNF324B, ZNF287, RINT1, SLC7A6OS, CCNF, ALKBH1, ZNF543, CDK5RAP1, POLE3, ZNF225, ZNF7,
ABCB7, UBL7-DT, RPA1, ZNF221, ZNF284, KCNJ12, NOP14, SUPV3L1, INTS2, RFC3, SNRNP40, POP1, RUMY1, GTF3C4, ARMC8, SAAL1, ZNF253, TBC1D31, MED1, NFX1, MTFMT, TTF1, DDX46, WDCP, PLCL2,
NUP133, ZNF79, NPAT, RFC4, LIN9, TUBA8, RUMY2, SMG1P6, L2HGDH, SNHG21, MRPL9, WDR76, GUCA1B, COG2, RPAP2, SNRNP48, SMG1, KRR1, MRPL58, TCF19, FEN1, UBE4A, POMK, AASDH, RRM1,
C5orf22, FASTKD3, GPN2, ZNF235, MRPL44, ZNF337, FBXO48, SASS6, ZNF317, SLC25A46, POLR3F, BRCC3, TMEM69, CDH15, AFG2B, ZGRF1, SP4, TIGD5, ALKBH8, ALG10, RBBP5, PGBD4, ZFYVE26, BORA, TRIM32,
UTP15, MAPKAPK5-AS1, AP4E1, ANKLE1, TFAP4, POLR1G, RAD18, CHAMP1, MIX23, MCM2, ALG10B, RAMAC, CHD7, ZNF816, DDX28, RNASEH1, ZNF461, CSTF1, GTPBP10, LINC01619, NUP37, NUP43, KANSL2, DCUN1D2, HDAC3,
TRMT10C, MTERF1, ZNF41, DBR1, TNPO3, ASH1L-AS1, ZNF566, ZKSCAN8P1, ANK1, ZNF669, FIGNL1, POLR3K, FAM133B, USP48, MFN1, TIMM29, ZNF776, HARS2, SMCR8, MRPS27, WRAP53, ZNF557, TGFBRAP1, WDR89, ZNF584,
DHX33, RUMY4, ZNF526, KLHL18, RP9, UQCC4, RFX7, ZNF551, EXOSC9, ANKRD13C, SIKE1, NIN, SLC35E2A, SRGAP2C, STARD4-AS1, C20orf204, NKAPP1, PRDM10, QRSL1, UCHL5, MARS2, FASTKD2, HCCS, PIGS, COQ3,
YARS2, NME6, ZSCAN22, TYW2, BMS1, RMI1, PTCD1, ZNF805, TRMT6, EXOSC7, PRCC, SLC9A7, METTL2A, ZNF629, TARS2, ZNF778, ATP6V0A2, SRRD, RTN4IP1, NKAPD1, RPAP3, ALS2, MTERF3, UBASH3B, SHISA8,
FANCB, PPHLN1, NUDT19, POLR3A, MRPS30, WDHD1, NOP9, USP24, NT5C3A, ZNF671, DLEU1, SMG8, VTA1, ZNF286B, LCORL, ABCB10, ZNF674, ZNF420, ZNF84, NUDT17, BLM, ZNF724, ZNF850, ZNF480, ZNF567-DT,
SRGAP2B, USP28, TMEM186, ZSCAN21, ABLIM1, SKIC3, PDE6C, PARVB, FASTKD5, SPDYE3, NRF1, PARS2, POLA1, LINC01003, NOL9, PDCD2L, HPDL, TMEM62, PPIH, MRPS31, BOLA2, UQCRHL, KRABD5, GEMIN5, FBXO5
